GO0070534 protein k63 linked ubiquitination
Homo sapiens, miEAA, miRWalk GO mature

microRNAs (55):
hsa-let-7a-5p, hsa-let-7b-5p, hsa-let-7g-5p, hsa-miR-100-5p, hsa-miR-101-3p, hsa-miR-106b-5p, hsa-miR-10b-5p, hsa-miR-1226-3p, hsa-miR-124-3p, hsa-miR-125b-5p, hsa-miR-128-3p, hsa-miR-129-5p, hsa-miR-1301-3p, hsa-miR-146a-5p, hsa-miR-146b-5p, hsa-miR-149-5p, hsa-miR-151a-3p, hsa-miR-155-5p, hsa-miR-16-5p, hsa-miR-17-5p, hsa-miR-186-5p, hsa-miR-18a-5p, hsa-miR-18b-5p, hsa-miR-192-5p, hsa-miR-19a-3p,
hsa-miR-215-5p, hsa-miR-221-3p, hsa-miR-222-3p, hsa-miR-23b-3p, hsa-miR-24-3p, hsa-miR-26a-5p, hsa-miR-26b-5p, hsa-miR-296-3p, hsa-miR-29a-3p, hsa-miR-30a-5p, hsa-miR-30c-5p, hsa-miR-320a-3p, hsa-miR-324-3p, hsa-miR-324-5p, hsa-miR-335-5p, hsa-miR-342-3p, hsa-miR-34a-5p, hsa-miR-361-5p, hsa-miR-375-3p, hsa-miR-423-5p, hsa-miR-455-3p, hsa-miR-484, hsa-miR-590-3p, hsa-miR-615-3p, hsa-miR-744-5p,
hsa-miR-769-3p, hsa-miR-877-5p, hsa-miR-92b-3p, hsa-miR-93-5p, hsa-miR-96-5p
